Set: regulation of protein dephosphorylation (GO:0035304)
Species: Caenorhabditis elegans
Database: WormEnrichr library Coexpression Predicted GO Biological Process 2018
Set type: genes predicted for the term from their co-expression with genes already linked to it

Genes (117):
sftb-6, snr-6, ubc-18, phip-1, gtf-2F2, bath-41, rpn-12, tbp-1, Y39B6A.3, air-1, T03F1.12, ran-4, mdt-20, mei-1, snr-4, lsm-7, skr-2, ercc-1, npp-18, zhp-3, blos-1, hsb-1, cyn-10, bud-31, rpb-4,
sut-6, blos-4, cfim-1, mutd-1, prel-1, rpa-2, mdf-2, mvb-12, exos-3, eri-5, kbp-1, act-2, fndc-1, ran-1, taf-10, mrt-2, pqbp-1.1, Y37D8A.25, dhfr-1, apc-11, rsp-6, psf-2, emr-1, cyn-12, rfc-3,
wdr-5.1, bub-3, lgg-3, ubc-9, bath-42, pmlr-1, mrg-1, rbx-1, rnr-2, ubc-7, cyb-2.2, lsm-6, pbs-4, baf-1, prps-1, gut-2, tsp-12, ced-2, pcn-1, htp-2, cpsf-4, snrp-3, snr-5, lsm-1, gfl-1,
C07H6.2, memb-2, rad-51, his-74, Y57E12AL.6, npp-19, cyb-1, ssup-72, rfc-4, T13F2.2, psf-1, taf-13, asfl-1, ubl-5, dlc-1, sftd-3, mis-12, dad-1, cdk-1, kbp-2, lin-52, dpy-30, thk-1, F56F11.4, gtf-2H2C,
T19H12.2, rpb-7, bir-1, cfap-20, rei-1, isy-1, rad-23, cdd-2, rpb-9, ari-1.4, Y38A10A.7, pbs-7, ccnk-1, pie-1, cks-1, rnp-4, pos-1
